Organism: Rattus norvegicus
Source: Rat Genome Database disease ontology annotations
Evidence codes: ISO sequence orthology

Genes annotated directly (1):
- Fancf (FA complementation group F): disease progression, ISO PMID:14647419

Disease: adenocarcinoma in situ
An in situ carcinoma that derives from epithelial cells of glandular origin.
Identifier: DOID:4943
Synonyms: Intraepithelial Adenocarcinoma; intraepithelial adenocarcinomas; Preinvasive Adenocarcinoma; preinvasive adenocarcinomas
Parent terms: is a adenocarcinoma; is a in situ carcinoma; is a Morphological and Microscopic Findings
